Distal Spinal Muscular Atrophy
Homo sapiens, Harmonizome dataset DisGeNET Gene-Disease Associations

Link: https://www.disgenet.org/browser/0/1/0/C0393541
Set type: disease
Association: gene-disease associations curated from genetic association studies
Measurement: genetic association by data aggregation from genome-wide association and other genetic association studies

Genes (15):
- AIFM1 (apoptosis inducing factor mitochondria associated 1)
- DYNC1H1 (dynein cytoplasmic 1 heavy chain 1)
- FBXO38 (F-box protein 38)
- GARS1 (glycyl-tRNA synthetase 1)
- IGHMBP2 (immunoglobulin mu DNA binding protein 2)
- KIF1B (kinesin family member 1B)
- MAD2L1BP (MAD2L1 binding protein)
- MAPK3 (mitogen-activated protein kinase 3)
- PLEKHG5 (pleckstrin homology and RhoGEF domain containing G5)
- SMN1 (survival of motor neuron 1, telomeric)
- SMN2 (survival of motor neuron 2, centromeric)
- TBCE (tubulin folding cofactor E)
- TDRKH (tudor and KH domain containing)
- TRPV4 (transient receptor potential cation channel subfamily V member 4)
- VRK1 (VRK serine/threonine kinase 1)
